Phenotype: Infantile constant exotropia
Species: Homo sapiens
Database: Human Phenotype Ontology gene annotations
Description: Constant exotropia occurring before 6 months of age.; often associated with a large angle of deviation and ocular/CNS abnormalities.
Identifier: HP:0032009
Synonyms: Infantile (constant) exotropia
Parent terms: is a Constant exotropia

Genes with this phenotype in their diseases (1):
- NONO (non-POU domain containing octamer binding): Macrocephaly-intellectual disability-left ventricular non compaction syndrome (ORPHA:466791, occasional)
